# cleavage furrow

Organism: Candida albicans SC5314
Source: Gene Ontology annotations
Aspect: cellular component
Evidence codes: IEA electronic annotation

The cleavage furrow is a plasma membrane invagination at the cell division site. The cleavage furrow begins as a shallow groove and eventually deepens to divide the cytoplasm.

Genes annotated directly: located in, IEA (5):
- CDC24 (Rho family guanine nucleotide exchange factor)
- CDC42 (Rho family GTPase)
- FLC2 (flavin adenine dinucleotide transporter)
- GSC1 (1,3-beta-glucan synthase)
- RGD1 (Rgd1p)

Further genes annotated to more specific terms (1):
- YPT31 (Rab family GTPase)

Identifier: GO:0032154
Parent terms: is a plasma membrane region; part of cell division site
Child terms with annotated genes: cleavage furrow leading edge (1)
